Organism: Caenorhabditis elegans
Source: Alliance of Genome Resources disease annotations
Evidence codes: IEA electronic annotation

Associated genes (1):
- eif-2Bepsilon (Translation initiation factor eIF2B subunit epsilon): implicated via orthology, IEA based on EIF2B5 (Hsa)

Disease: leukoencephalopathy with vanishing white matter 5
A leukoencephalopathy with vanishing white matter that has material basis in homozygous or compound heterozygous mutation in the EIF2B5 gene on chromosome 3q27.
Identifier: DOID:0070367
Synonyms: CLE; Cree leukoencephalopathy; VWM5
Parent terms: is a leukoencephalopathy with vanishing white matter
